# ZNF322 (zinc finger protein 322)

Organism: Homo sapiens
Source: ChEA3 tissue library, fibroblast
Content: genes co-expressed with the factor in samples of this tissue

Co-expressed genes (300):
PANK3, ANKRD18CP, ARL5B, FAM169A, RP5-862P8.2, ZNF678, DCP2, MIB1, SP4, KLHL23, ZNF204P, ZMYM2, ZNF121, JMJD1C, RBM27, PPP4R2, DENND11, RBM11, USP9X, RP11-255H23.2, PAWR, SET, HLTF, EIF4B, ANKRD34B,
VASH2, USP44, KCNG3, PPP1CC, LRATD2, CCM2L, IGF2BP1, EPB41, NUP133, TAF4B, LRBA, RMND5A, SINHCAF, CXADR, SMAD5, FEM1B, ZNF525, P2RY1, VWDE, NUFIP2, TC2N, MDN1, FGF19, GRIP1, CRIP3,
KDM5B, L1TD1, TRAPPC8, NSD1, NUP205, STK26, FHIP1A, AASS, ADGRV1, DESI2, SMARCA5, MBTD1, CEBPZ, ZNF24, WNK3, TET1, HOOK1, BRWD1, RAP2A, TRIM71, ATF7IP, BEND4, ZDBF2, AFDN, YES1,
GRK3, CRYGD, N4BP2, TERF1, ICE1, RIF1, MYCN, TOP2B, CCDC117, PPM1E, CSDE1, ZBTB44, PPM1B, GPR27, U2SURP, GPBP1L1, JADE1, RPRD1A, DMXL1, ADNP2, BTAF1, ZNF146, LIN28A, HEATR1, CRKL,
QTRT1P1, G3BP1, MYSM1, DDX17, RBM47, RBM12B, SF3B1, OR5H8, ZNF711, CCND2, BRWD3, GCNT2, CLN8, ZNF770, LIN28B, HOMER1, NPM1, NUDT10, CAMKV, MTX3, JARID2, G3BP2, UBA2, OPA1, GPBP1,
RIMS4, STRBP, NUDT21, CCNB1IP1, WRN, RNF138, ANAPC1, CECR2, FNBP1L, POLR3G, HTR2C, AGTPBP1, DLEU7, FAM199X, PARG, RFC1, PSIP1, DHX40, RLIM, RESF1, MED12L, MIER3, KDM1A, HIC2, MEX3C,
RP11-382A20.3, PARP1, TFAM, MAP7, XPO1, DNMT3B, PHF21B, CCDC88C, NUP155, PRKCI, ARFGEF1, KIF21B, RPL4, CKMT1B, PTBP3, LRPPRC, RYR2, ACVR2B, PIKFYVE, LY6G6D, IGF2BP3, CRIPTO, ARPP19, KLKB1, SALL4,
ZNF92, TIA1, GRID2, ALMS1, RLF, MATR3, TEX15, RP11-428L21.2, PIK3C2A, CHML, XRCC5, RPL39, LARS1, ASB12, TEX19, NUCKS1, RANBP2, DDX6, TCF15, USP28, ANKRD20A11P, WDR49, CBX2, CDS1, HELLS,
KDF1, SALL2, TAFA4, PREX2, EPB41L4B, PPP4R3A, CBS, SEPHS1, TPP2, AZIN1, KMT5B, APPL1, RP11-131K17.1, XPO4, IQGAP2, SP3, N4BP3, FZD3, RBM12, SEMA6A, HNRNPU, PLEKHA8, POU2F1, NANOG, JPH1,
ZNF398, MSH2, SMARCC1, DYRK1A, HAUS6, RNMT, CHD6, CDC25A, CBLC, DCAF12L1, TOMM20, TNPO1, PRKDC, PROK2, TUBB2B, PCDHA11, LRP6, HSDL1, RPS6KA1, H1-3, ZNF551, TIAM1, USO1, RCC2, ARL5A,
GTF3C4, KDM6A, NAP1L2, RRP1B, SLC25A36, REST, AIF1L, F11R, TTC9, IPMK, ZNF254, DDX18, PHC1, GLO1, PHF3, ZNF644, ZBTB10, CCNG1, PIM2, PPAT, SETX, SLC25A13, RP11-554D14.2, KIAA1143, RAB19,
GNA13, EIF3E, CNOT1, VMA21, AGPAT5, RP11-83M16.4, MAL2, PRR14L, ORC2, C6orf118, MEX3A, PCDHAC1, SORL1, ZNF730, PALD1, SCG3, MED13, CHD8, CTNNB1, SERBP1, HMGCR, RB1CC1, BLM, ESRP1, ST6GALNAC3
